# GOBP_LATE_ENDOSOME_TO_VACUOLE_TRANSPORT

Organism: Homo sapiens
Source: MSigDB 2026.2.Hs, GO biological process

late endosome to vacuole transport

Members (34):
- BECN1 (beclin 1)
- BECN2 (beclin 2)
- CHMP1A (charged multivesicular body protein 1A)
- CHMP1B (charged multivesicular body protein 1B)
- CHMP2A (charged multivesicular body protein 2A)
- CHMP2B (charged multivesicular body protein 2B)
- CHMP3 (charged multivesicular body protein 3)
- CHMP4A (charged multivesicular body protein 4A)
- CHMP4B (charged multivesicular body protein 4B)
- CHMP4BP1 (charged multivesicular body protein 4B pseudogene 1)
- CHMP4C (charged multivesicular body protein 4C)
- CHMP5 (charged multivesicular body protein 5)
- CHMP6 (charged multivesicular body protein 6)
- CHMP7 (charged multivesicular body protein 7)
- HGS (hepatocyte growth factor-regulated tyrosine kinase substrate)
- MVB12A (multivesicular body subunit 12A)
- MVB12B (multivesicular body subunit 12B)
- PIK3R4 (phosphoinositide-3-kinase regulatory subunit 4)
- PTPN23 (protein tyrosine phosphatase non-receptor type 23)
- SNF8 (SNF8 subunit of ESCRT-II)
- STAM (signal transducing adaptor molecule)
- STAM2 (signal transducing adaptor molecule 2)
- TSG101 (tumor susceptibility 101)
- UBAP1 (ubiquitin associated protein 1)
- VPS25 (vacuolar protein sorting 25 homolog)
- VPS28 (VPS28 subunit of ESCRT-I)
- VPS36 (vacuolar protein sorting 36 homolog)
- VPS37A (VPS37A subunit of ESCRT-I)
- VPS37B (VPS37B subunit of ESCRT-I)
- VPS37C (VPS37C subunit of ESCRT-I)
- VPS37D (VPS37D subunit of ESCRT-I)
- VPS4A (vacuolar protein sorting 4 homolog A)
- VPS4B (vacuolar protein sorting 4 homolog B)
- VTA1 (vesicle trafficking 1)

Exact source: GO:0045324
